Organism: Homo sapiens
Source: ChEA3 tissue library, breast
Content: genes co-expressed with the factor in samples of this tissue

Co-expressed genes (300):
ZNF587, GOLGA2P5, NPIPB4, HEMK1, EP400P1, SCAND2P, CFLAR, ZNF37BP, SLC35E3, ZNF264, LRIG2, N4BP2L2, MPV17L, NOPCHAP1, LRRC37A2, ZNF445, RP11-124L9.2, AGO3, WASH5P, ZNF154, AP000347.2, RPAP2, FTO, POLR2J3, ZNF397,
BMS1P1, SHPRH, SPDYE16, CSPG4P12, SZT2, ZNF891, ZNF562, GTF2IRD2, ASB3, CLN5, MORC4, FRK, GABPB2, ZNF506, SMAD2, ZNF383, ATXN3, TRIM52, MIPOL1, CYP3A5, MAPKAPK5, INTU, SULT1B1, CCDC57, ODF2L,
KPNA5, ARL17B, RASEF, ZNF587B, RPS6KA5, RABL2A, ZNF83, MTO1, MDM4, CROCCP3, CHST12, MAP3K12, TMEM212, ZNF875, MTRFR, ZNF793, RP11-1023L17.1, HLA-DQA1, ZNF621, C2CD3, BLOC1S6, SLC25A16, ARL17A, ASTN2, HELB,
ZNF789, POTEI, ADAMTSL3, SPRYD4, ZNF785, ZNF8, CCDC125, SCAI, ZNF385C, CYSLTR1, TTLL3, WDPCP, CCDC66, DRC3, ACOT11, ENOSF1, METTL2B, TMEM45A, NKTR, LINC02210, ATP9B, ST3GAL2, ZNF552, GTF2H2, BAZ2B,
DIP2C-AS1, POLR1HASP, CYB5R5, RDH13, PROSER3, ELMOD3, ZNF419, ARID1B, RSRP1, WTIP, HINFP, TTC6, UBN2, ORC4, ZFP14, ZBTB25, CCDC30, ECHDC2, GK5, FAM241A, REL, ZNF280D, CA5A, ZNF439, ZNF528,
C5AR2, LRRC57, TYW5, ZNF766, YIPF4, NIBAN3, MSH5, DNHD1, TMEM116, KANSL1, RP11-1264N5.1, ZNF546, ZNF611, ARL10, ACSF3, PLCXD1, ORAI2, SLFN12L, INTS6, L3MBTL1, C15orf40, TIGD1, SPDYE10, RP11-252A24.2, RILPL1,
ZNF440, RP11-504P24.3, ZSCAN30, STAG3L3, VPS53, C2orf92, SPEF2, CATSPERG, ZNF829, CRYBB2P1, ZNF549, PEAK1, TBC1D8B, TCEANC2, C4orf36, AVIL, FAM228B, SPDYE5, TRIM73, ZNF471, FAM227A, SPDYE3, ZNF844, XRCC2, ATP6AP1L,
ADAM32, SLC35A3, PLEKHA5, FBXL2, THAP6, ATXN2, RP11-111M22.2, RAD51D, NPHP3, DNASE1, CTD-2583A14.11, CACNG8, CFAP54, GTF2IRD2B, CLK3, ZNF713, NPIPB5, AL136097.1, RNF207, ZNF586, TRIM22, KCNC4, ZNF674, XPNPEP3, ZNF662,
ZNF417, ZNF519, GGA1, CNKSR3, CCDC40, ZNF850, TCTN1, ZNF665, MRI1, ZNF37A, ZNF347, PARP15, KLRD1, RP11-848G14.5, SLC71A3P, OPA3, PARP6, RPS6KL1, FBXO22, RP11-124L9.1, PLEKHM1P1, PHYKPL, IRGQ, IKZF3, PHC3,
C2orf81, SMG1P1, ANKRD36BP2, ANKRD44, BCLAF3, ARSG, ZNF605, ANKLE2, XAF1, MORN3, TMEM192, AMT, PAAF1, ORC6, SFI1, CCDC144A, TBC1D32, ZNF430, ANKRD36, UBAP1L, CHFR, TRIM41, GPR82, ZNF841, DMAC2L,
RBM5, VPS13B, CLEC2D, ZNF791, HOOK3, RP11-307A17.2, ALG11, TMEM106A, RSKR, ADCY2, ZNF483, IKBKB, P2RX4, LRCH3, ZNF780B, SPDYE1, PPP5D1P, ATM, OR4A14P, ZNF765, DAPK2, NPIPB3, ZNF714, TOGARAM2, ZNF493,
CCDC144BP, RPL32P3, IFT172, ZNF544, NCBP3, CACNB4, KIAA1328, SFT2D2, FGF13, AP000769.1, FSIP2, TRMT9B, SLC4A5, EFHC1, ASPA, ZNF276, PEX26, EPB41L4A, LPP, CCDC122, PIAS2, ANKRD36B, TMEM182, HERC2P9, NEDD4

Transcription factor: ZNF814 (zinc finger protein 814)
